Curated Gene Ontology annotations of one organism
Evidence codes: ISS sequence or structural similarity

mitochondrial inner membrane (cellular component, GO:0005743)
- MT-ND4L (NADH-ubiquinone oxidoreductase chain 4L): located in, ISS

respiratory chain complex I (cellular component, GO:0045271)
- MT-ND4L: part of, ISS

NADH dehydrogenase (ubiquinone) activity (molecular function, GO:0008137)
- MT-ND4L: enables, ISS

Organism: Nephelomys albigularis
